# MyD88-dependent toll-like receptor signaling pathway (GO:0002755)

Organism: Homo sapiens
Source: miEAA, GO Annotations indirect mature

microRNAs (387):
hsa-miR-3937, hsa-miR-3185, hsa-miR-30b-3p, hsa-miR-19b-3p, hsa-miR-4465, hsa-miR-939-3p, hsa-miR-302e, hsa-miR-4701-3p, hsa-miR-34b-5p, hsa-miR-1305, hsa-miR-3163, hsa-miR-23a-3p, hsa-miR-6765-5p, hsa-miR-485-5p, hsa-miR-195-5p, hsa-miR-4695-5p, hsa-miR-7107-5p, hsa-miR-526b-3p, hsa-miR-6787-3p, hsa-miR-6745, hsa-miR-6736-5p, hsa-miR-1910-3p, hsa-miR-4537, hsa-miR-6127, hsa-miR-1234-3p,
hsa-miR-6722-3p, hsa-miR-582-3p, hsa-miR-3929, hsa-miR-218-1-3p, hsa-miR-135a-5p, hsa-miR-6880-5p, hsa-miR-4516, hsa-miR-21-5p, hsa-miR-130a-5p, hsa-miR-92b-3p, hsa-miR-4292, hsa-miR-3689a-3p, hsa-miR-548au-3p, hsa-miR-6769b-5p, hsa-miR-1245a, hsa-miR-3671, hsa-miR-410-3p, hsa-miR-4324, hsa-miR-328-3p, hsa-miR-4694-3p, hsa-miR-134-5p, hsa-miR-6783-5p, hsa-miR-1343-5p, hsa-miR-212-3p, hsa-miR-1250-3p,
hsa-miR-23c, hsa-miR-214-3p, hsa-miR-510-5p, hsa-miR-5586-3p, hsa-miR-6512-3p, hsa-miR-5011-5p, hsa-miR-5089-5p, hsa-miR-4701-5p, hsa-miR-490-3p, hsa-miR-6126, hsa-miR-4284, hsa-let-7b-5p, hsa-miR-5696, hsa-miR-1249-5p, hsa-miR-4510, hsa-miR-3074-5p, hsa-miR-26b-5p, hsa-miR-4505, hsa-miR-520e-3p, hsa-miR-4433a-3p, hsa-miR-367-3p, hsa-miR-455-3p, hsa-miR-4692, hsa-miR-6791-5p, hsa-miR-520d-3p,
hsa-miR-107, hsa-miR-6500-3p, hsa-miR-4308, hsa-miR-4755-3p, hsa-miR-6516-5p, hsa-miR-520b-3p, hsa-miR-4504, hsa-miR-4728-5p, hsa-miR-19a-3p, hsa-miR-1228-3p, hsa-miR-3157-5p, hsa-miR-497-5p, hsa-miR-6821-3p, hsa-miR-6788-5p, hsa-miR-324-5p, hsa-miR-500a-3p, hsa-miR-30c-2-3p, hsa-miR-3689b-3p, hsa-miR-10a-5p, hsa-miR-335-3p, hsa-miR-1226-5p, hsa-miR-873-3p, hsa-miR-181b-2-3p, hsa-miR-155-3p, hsa-miR-124-3p,
hsa-miR-4768-3p, hsa-miR-3913-5p, hsa-miR-744-5p, hsa-miR-374a-5p, hsa-miR-5589-3p, hsa-miR-15b-5p, hsa-miR-192-5p, hsa-miR-6825-5p, hsa-miR-1207-5p, hsa-miR-942-5p, hsa-miR-3187-3p, hsa-miR-6855-3p, hsa-miR-7162-3p, hsa-miR-552-3p, hsa-miR-892b, hsa-miR-6764-5p, hsa-miR-3187-5p, hsa-miR-153-5p, hsa-miR-1295b-3p, hsa-miR-6860, hsa-miR-4659a-3p, hsa-miR-6776-5p, hsa-miR-346, hsa-miR-6785-5p, hsa-miR-6769a-5p,
hsa-miR-142-3p, hsa-miR-4493, hsa-miR-372-3p, hsa-miR-6766-5p, hsa-miR-196a-3p, hsa-miR-6808-5p, hsa-miR-628-5p, hsa-miR-24-3p, hsa-miR-3689d, hsa-miR-26a-5p, hsa-miR-363-5p, hsa-miR-6829-3p, hsa-miR-132-3p, hsa-miR-193b-3p, hsa-miR-150-5p, hsa-miR-425-5p, hsa-miR-548g-3p, hsa-miR-4673, hsa-miR-3663-5p, hsa-miR-1468-3p, hsa-miR-6511a-5p, hsa-miR-6510-3p, hsa-miR-619-5p, hsa-miR-370-3p, hsa-miR-25-3p,
hsa-miR-6843-3p, hsa-miR-3940-3p, hsa-miR-181a-5p, hsa-miR-6878-5p, hsa-miR-3202, hsa-miR-330-5p, hsa-miR-612, hsa-miR-4635, hsa-miR-215-5p, hsa-miR-4738-3p, hsa-miR-5787, hsa-miR-4645-5p, hsa-miR-1253, hsa-miR-4731-5p, hsa-miR-135b-5p, hsa-miR-5197-3p, hsa-miR-4709-3p, hsa-miR-6799-5p, hsa-miR-4524a-5p, hsa-miR-6893-3p, hsa-miR-7158-3p, hsa-miR-6857-3p, hsa-miR-4513, hsa-miR-875-5p, hsa-miR-423-3p,
hsa-miR-503-5p, hsa-miR-6131, hsa-miR-625-3p, hsa-miR-484, hsa-miR-7151-3p, hsa-miR-34b-3p, hsa-miR-6851-5p, hsa-miR-6513-3p, hsa-miR-7-5p, hsa-miR-6778-3p, hsa-miR-4508, hsa-miR-4649-3p, hsa-miR-1233-5p, hsa-miR-6836-3p, hsa-miR-3167, hsa-miR-3175, hsa-miR-3611, hsa-miR-4680-5p, hsa-miR-664b-3p, hsa-miR-302d-3p, hsa-miR-885-5p, hsa-miR-6840-3p, hsa-miR-4772-3p, hsa-miR-1262, hsa-miR-6083,
hsa-miR-149-3p, hsa-miR-106b-5p, hsa-miR-6807-5p, hsa-miR-4325, hsa-miR-766-3p, hsa-miR-6849-3p, hsa-miR-579-3p, hsa-miR-6086, hsa-miR-6848-3p, hsa-miR-3155b, hsa-miR-517a-3p, hsa-miR-1247-3p, hsa-miR-449c-5p, hsa-miR-940, hsa-miR-190a-3p, hsa-miR-1827, hsa-miR-6716-5p, hsa-miR-4483, hsa-miR-519d-3p, hsa-miR-646, hsa-miR-32-5p, hsa-miR-4478, hsa-miR-6130, hsa-miR-5001-3p, hsa-miR-6780a-5p,
hsa-miR-3136-5p, hsa-miR-373-3p, hsa-miR-363-3p, hsa-miR-7851-3p, hsa-miR-4742-3p, hsa-miR-501-5p, hsa-miR-6756-5p, hsa-miR-1277-5p, hsa-miR-939-5p, hsa-miR-3689c, hsa-miR-5189-5p, hsa-miR-520g-3p, hsa-miR-302c-3p, hsa-miR-4439, hsa-miR-6736-3p, hsa-miR-92a-2-5p, hsa-miR-6077, hsa-miR-6748-5p, hsa-miR-3934-5p, hsa-miR-146b-5p, hsa-miR-6797-5p, hsa-miR-3614-5p, hsa-miR-4667-3p, hsa-miR-146b-3p, hsa-miR-16-5p,
hsa-miR-6742-3p, hsa-miR-3914, hsa-miR-1273h-5p, hsa-miR-630, hsa-miR-34a-5p, hsa-miR-3178, hsa-miR-887-5p, hsa-miR-95-5p, hsa-miR-6134, hsa-miR-1233-3p, hsa-miR-3118, hsa-miR-665, hsa-miR-17-5p, hsa-miR-450a-1-3p, hsa-miR-6129, hsa-miR-6869-5p, hsa-miR-125b-5p, hsa-miR-6133, hsa-miR-145-5p, hsa-miR-607, hsa-miR-764, hsa-miR-125a-5p, hsa-miR-3122, hsa-miR-520c-3p, hsa-miR-633,
hsa-miR-5703, hsa-miR-4522, hsa-miR-186-3p, hsa-miR-3155a, hsa-miR-1225-3p, hsa-let-7i-5p, hsa-miR-93-3p, hsa-miR-6506-5p, hsa-miR-6763-5p, hsa-miR-302b-3p, hsa-miR-545-3p, hsa-miR-4434, hsa-miR-4763-3p, hsa-miR-6790-3p, hsa-miR-4726-3p, hsa-miR-7847-3p, hsa-miR-197-3p, hsa-miR-125a-3p, hsa-miR-4514, hsa-miR-4327, hsa-miR-5003-3p, hsa-miR-512-3p, hsa-miR-599, hsa-miR-6513-5p, hsa-miR-661,
hsa-miR-10a-3p, hsa-miR-6761-5p, hsa-miR-210-3p, hsa-miR-8086, hsa-miR-1285-3p, hsa-miR-1293, hsa-miR-1304-5p, hsa-miR-491-5p, hsa-miR-4659b-3p, hsa-miR-4435, hsa-miR-8079, hsa-miR-498-5p, hsa-miR-3150a-3p, hsa-miR-377-5p, hsa-miR-23b-3p, hsa-miR-7977, hsa-miR-526b-5p, hsa-miR-146a-5p, hsa-miR-1226-3p, hsa-miR-4486, hsa-miR-335-5p, hsa-miR-30c-1-3p, hsa-miR-6791-3p, hsa-miR-548ah-5p, hsa-miR-383-3p,
hsa-miR-93-5p, hsa-miR-2682-5p, hsa-miR-876-5p, hsa-miR-221-3p, hsa-miR-7106-5p, hsa-miR-1909-3p, hsa-miR-20b-5p, hsa-miR-548s, hsa-miR-588, hsa-miR-6838-5p, hsa-miR-424-5p, hsa-miR-6516-3p, hsa-miR-6893-5p, hsa-miR-4722-5p, hsa-miR-7113-3p, hsa-miR-3664-5p, hsa-miR-1915-3p, hsa-miR-4698, hsa-miR-512-5p, hsa-miR-3609, hsa-miR-1304-3p, hsa-miR-605-3p, hsa-miR-520a-3p, hsa-miR-331-3p, hsa-miR-302a-3p,
hsa-miR-2681-5p, hsa-miR-5589-5p, hsa-miR-5571-5p, hsa-miR-15a-5p, hsa-miR-6720-5p, hsa-miR-222-3p, hsa-miR-640, hsa-miR-520h, hsa-miR-143-3p, hsa-miR-7160-5p, hsa-miR-6890-3p, hsa-miR-3672, hsa-miR-92a-3p, hsa-miR-6499-3p, hsa-miR-6864-3p, hsa-miR-20a-5p, hsa-miR-508-5p, hsa-miR-6884-5p, hsa-miR-4279, hsa-miR-7152-5p, hsa-miR-6760-5p, hsa-miR-7703, hsa-miR-324-3p, hsa-miR-106a-5p, hsa-miR-103a-3p,
hsa-miR-5692a, hsa-miR-6779-5p, hsa-miR-3658, hsa-miR-4269, hsa-miR-6883-5p, hsa-miR-3664-3p, hsa-miR-378a-5p, hsa-miR-203b-3p, hsa-miR-4524b-5p, hsa-miR-1-3p, hsa-miR-1297, hsa-miR-7153-3p
